Organism: Homo sapiens
Source: GeneSigDB
Tissue: Lung
Study organism: Human
Platform: affy_U133A
Source paper: PMID 15897868, Table2d1

Genes (7):
DMD, GSTA4, HMOX1, HSPA1B, MAP2K6, MARCKS, NQO1

Signature: Lung_Weinmann05_10genes
Table 2d. List of upregulated genes after hypoxic selection that are known to be involved in the cellular response to oxidative stress and apoptosis signalling The impact of hypoxic selection on the expression of single genes known to be involved in the cellular response to oxidative or proapoptotic stress according to literature search and NetAffx database (http://www.NetAffx.com) using the gene ontology program (Liu et al.  2003). Absolute signal intensities corresponding to the absolute amount of mRNA expression and relative changes of gene expression levels (regulation factor) are provided. (upregulation: positive regulation factor; downregulation: negative regulation factor; ranking according to the amount of relative alteration of gene expression among all differentially expressed genes). Gene bank numbers were given according to http://www.ncbi.nlm.nih.gov.ezp-prod1.hul.harvard.edu
